# SST+ GGTLC3+ Layer 3-5 GABAergic Neuron CL0000617

Organism: Homo sapiens
Source: Enrichr library Azimuth Cell Types 2021
Set type: marker genes of a cell type
Resource: https://azimuth.hubmapconsortium.org/

Genes (10):
- ADGRG6 (adhesion G protein-coupled receptor G6)
- EPSTI1 (epithelial stromal interaction 1)
- GGTLC3 (gamma-glutamyltransferase light chain family member 3)
- GRIK1 (glutamate ionotropic receptor kainate type subunit 1)
- MGAT4C (MGAT4 family member C)
- NMU (neuromedin U)
- ROBO1 (roundabout guidance receptor 1)
- SOX5 (SRY-box transcription factor 5)
- SST (somatostatin)
- ZNF385D (zinc finger protein 385D)
